# regulation of nuclear-transcribed mRNA catabolic process, nonsense-mediated decay

Organism: Bos taurus
Source: Gene Ontology annotations
Aspect: biological process
Evidence codes: IEA electronic annotation

Any process that modulates the frequency, rate or extent of nuclear-transcribed mRNA catabolic process, nonsense-mediated decay.

Genes annotated directly (3):
- CASC3 (CASC3 exon junction complex subunit): involved in, IEA
- MAGOH (mago homolog, exon junction complex subunit): involved in, IEA
- EIF4A3 (eukaryotic translation initiation factor 4A3): involved in, IEA

Further genes annotated to more specific terms (3):
DHX34, HNRNPAB, PABPC1

Identifier: GO:2000622
Synonyms: regulation of mRNA breakdown, nonsense-mediated decay; regulation of mRNA catabolic process, nonsense-mediated; regulation of mRNA catabolism, nonsense-mediated; regulation of mRNA degradation, nonsense-mediated decay; regulation of nonsense-mediated mRNA decay; regulation of nuclear mRNA catabolic process, nonsense-mediated decay
Parent terms: is a regulation of mRNA catabolic process
Regulates: regulates nuclear-transcribed mRNA catabolic process, nonsense-mediated decay
Child terms with annotated genes: negative regulation of nuclear-transcribed mRNA catabolic process, nonsense-mediated decay (3)
